Hypertriglyceridemia
Homo sapiens, DisGeNET, all sources

UMLS: C0020557
Class: Disease or Syndrome

Score 0.3 or more (18):
- APOA5 (apolipoprotein A5)
- APOB (apolipoprotein B)
- LPL (lipoprotein lipase)
- GCKR (glucokinase regulator)
- APOE (apolipoprotein E)
- CRP (C-reactive protein)
- PPARA (peroxisome proliferator activated receptor alpha)
- LMF1 (lipase maturation factor 1)
- CETP (cholesteryl ester transfer protein)
- LEP (leptin)
- ANGPTL4 (angiopoietin like 4)
- BCHE (butyrylcholinesterase)
- INS (insulin)
- PLTP (phospholipid transfer protein)
- CELSR2 (cadherin EGF LAG seven-pass G-type receptor 2)
- IFNA2 (interferon alpha 2)
- LIPE (lipase E, hormone sensitive type)
- LIPI (lipase I)

Score 0.1 to 0.3 (86):
- LDLR (low density lipoprotein receptor)
- NOS3 (nitric oxide synthase 3)
- VLDLR (very low density lipoprotein receptor)
- APOC2 (apolipoprotein C2)
- MTOR (mechanistic target of rapamycin kinase)
- G6PD (glucose-6-phosphate dehydrogenase)
- IL6ST (interleukin 6 cytokine family signal transducer)
- NDUFB6 (NADH:ubiquinone oxidoreductase subunit B6)
- RPS12 (ribosomal protein S12)
- PDE5A (phosphodiesterase 5A)
- ACOT1 (acyl-CoA thioesterase 1)
- PPARG (peroxisome proliferator activated receptor gamma)
- ABCA1 (ATP binding cassette subfamily A member 1)
- LIPC (lipase C, hepatic type)
- CAV1 (caveolin 1)
- CYP7A1 (cytochrome P450 family 7 subfamily A member 1)
- GPD1 (glycerol-3-phosphate dehydrogenase 1)
- LMNA (lamin A/C)
- ZPR1 (ZPR1 zinc finger)
- CFTR (CF transmembrane conductance regulator)
- GK (glycerol kinase)
- LEPR (leptin receptor)
- MC4R (melanocortin 4 receptor)
- PRSS1 (serine protease 1)
- SMPD1 (sphingomyelin phosphodiesterase 1)
- SPINK1 (serine peptidase inhibitor Kazal type 1)
- CIDEC (cell death inducing DFFA like effector c)
- BUD13 (BUD13 spliceosome associated protein)
- AGL (amylo-alpha-1,6-glucosidase and 4-alpha-glucanotransferase)
- JAG1 (jagged canonical Notch ligand 1)
- AKT2 (AKT serine/threonine kinase 2)
- XIAP (X-linked inhibitor of apoptosis)
- APOA1 (apolipoprotein A1)
- APOC3 (apolipoprotein C3)
- EMD (emerin)
- FECH (ferrochelatase)
- FHL1 (four and a half LIM domains 1)
- FLII (FLII actin remodeling protein)
- FOS (Fos proto-oncogene, AP-1 transcription factor subunit)
- LAMC1 (laminin subunit gamma 1)
- LAMC2 (laminin subunit gamma 2)
- LCAT (lecithin-cholesterol acyltransferase)
- LIPA (lipase A, lysosomal acid type)
- LRP6 (LDL receptor related protein 6)
- PHKA2 (phosphorylase kinase regulatory subunit alpha 2)
- PHKG2 (phosphorylase kinase catalytic subunit gamma 2)
- PLIN1 (perilipin 1)
- POLD1 (DNA polymerase delta 1, catalytic subunit)
- PRF1 (perforin 1)
- PSMB4 (proteasome 20S subunit beta 4)
- PSMB8 (proteasome 20S subunit beta 8)
- PSMB9 (proteasome 20S subunit beta 9)
- PYGL (glycogen phosphorylase L)
- STXBP2 (syntaxin binding protein 2)
- TTPA (alpha tocopherol transfer protein)
- XRCC4 (X-ray repair cross complementing 4)
- ALMS1 (ALMS1 centrosome and basal body associated protein)
- STX11 (syntaxin 11)
- SGPL1 (sphingosine-1-phosphate lyase 1)
- BAZ1B (bromodomain adjacent to zinc finger domain 1B)
- SLC7A7 (solute carrier family 7 member 7)
- SLC25A13 (solute carrier family 25 member 13)
- ZMPSTE24 (zinc metallopeptidase STE24)
- DEAF1 (DEAF1 transcription factor)
- AGPAT2 (1-acylglycerol-3-phosphate O-acyltransferase 2)
- RAI1 (retinoic acid induced 1)
- POLR3A (RNA polymerase III subunit A)
- CTRC (chymotrypsin C)
- IQSEC2 (IQ motif and Sec7 domain ArfGEF 2)
- SYNE2 (spectrin repeat containing nuclear envelope protein 2)
- SYNE1 (spectrin repeat containing nuclear envelope protein 1)
- LDLRAP1 (low density lipoprotein receptor adaptor protein 1)
- BSCL2 (BSCL2 lipid droplet biogenesis associated, seipin)
- TBL2 (transducin beta like 2)
- ABHD5 (abhydrolase domain containing 5, lysophosphatidic acid acyltransferase)
- SLC29A3 (solute carrier family 29 member 3)
- PNPLA2 (patatin like domain 2, triacylglycerol lipase)
- TMEM43 (transmembrane protein 43)
- PLVAP (plasmalemma vesicle associated protein)
- HAVCR2 (hepatitis A virus cellular receptor 2)
- SLC35D4 (solute carrier family 35 member D4)
- UNC13D (unc-13 homolog D)
- CAVIN1 (caveolae associated protein 1)
- RSPO1 (R-spondin 1)
- NSMCE2 (NSE2 SUMO ligase component of SMC5/6 complex)
- GPIHBP1 (glycosylphosphatidylinositol anchored high density lipoprotein binding protein 1)

Score below 0.1, mostly text-mined (236):
FABP2, GPT, APOA2, RBP4, CREB3L3, ADIPOQ, GCG, IL6, LPA, OPA1, SERPINE1, MLXIPL, LPAL2, PCSK9, ASPG, ACACA, ALB, CD5L, CD69, DNMT1, FOXO1, IL10, MTHFR, SHBG, TNF,
CNBP, ASRGL1, ADRB2, CAT, CD36, CES1, DBP, ACE, FKBP5, FOXC2, GCK, GLP1R, LTA, MTTP, MTRR, MAP2K1, SLC5A2, SLC10A2, SREBF1, STAT3, TNFSF14, SELENBP1, SOCS3, TRIB1, TXNIP,
BTN2A1, COG2, FGF21, FETUB, GPR162, CCHCR1, SLC25A40, EHMT1, ZGLP1, ACAT2, ADD1, ADH1A, ADRB3, AGT, AGTR1, NR0B1, AHSG, AKR1B1, AMT, APOA4, APOC1, APOC4, KLK3, ARNT, BMP4,
C3, CAD, CASR, CD44, CD59, CEACAM5, CLCA1, CPT1A, CPT2, CST3, CYP2E1, DHCR7, DPP4, EPHB2, EPO, G6PC1, GALNT2, GOT2, GPI, GPX1, NR3C1, GSTM1, GSTT1, HADHA, HMGCR,
HNF4A, HSPA5, ICAM1, IGF1, IGFBP3, IKBKB, IL1B, IL2, IL6R, IL13, IL16, IL18, ILF3, INSIG1, IRS1, ITGB2, KCNJ13, KRT16, LRP5, LTF, MBP, ADAM11, MECP2, NR3C2, MPG,
MTR, NF1, NPY, NOTCH4, OSM, PAEP, PCK2, PCSK1, ENPP1, PHEX, PKD1, POMC, PON1, PRKCZ, MAPK1, PYY, PTPN1, RBP1, REN, RP1, SCD, CCL22, SLC15A1, SLC16A1, SLC22A5,
SOAT1, SREBF2, ABCC8, TBL1X, HNF1A, TCF7L2, TGFB1, TGM2, THAS, THRSP, TLR2, TLR4, TPD52, TTR, TYRP1, USF1, VCAM1, VWF, PLA2G7, NR0B2, TNFSF11, STC2, DLK1, XPR1, KL,
FADS2, TBPL1, CLCA2, ARHGEF10, BMS1, FGF19, NR1H3, ARPC3, RTN3, TOMM40, CREB3, FBLN5, POSTN, NUS1P3, WDHD1, CLCA4, LPIN1, ATP6V0A2, ANGPTL3, MCAT, G0S2, TAS2R13, GAL, TM6SF2, HDL3,
ZFAND6, DDIT4, INTS8, EAF2, ANGPTL8, APOBR, RETN, CHPT1, JPH3, TRIB3, CRTC3, INTS3, UBE2Z, GGCT, MCPH1, ALPK1, PNPLA3, TAS1R2, TSC22D4, DOCK7, TBL1Y, NLRP3, NUS1, IL31RA, KLF14,
NRG4, RMDN2, KSR2, GATC, TBPL2, MIR335, MIR370, MIR377, MIR758, FOXO6, HLP
